CHRM5 (Homo sapiens): relations recorded in curated interaction databases

CHRM5 interacts with ARL10 (BioGRID) [PMID 33961781]; ASPH (IntAct/BioGRID) [PMID 28298427]; ASTN2 (IntAct/BioGRID) [PMID 28298427]; ATP2A2 (IntAct/BioGRID) [PMID 28298427]; ATP9A (IntAct/BioGRID) [PMID 28298427]; CAV1 (BioGRID) [PMID 33961781]; CBFB (IntAct/BioGRID) [PMID 28298427]; CD82 (IntAct/BioGRID) [PMID 28298427]; CHRM3 (IntAct) [PMID 20398705]; EPB41L1 (IntAct/BioGRID) [PMID 28298427]; EPC1 (IntAct/BioGRID) [PMID 28298427]; ERCC1 (IntAct/BioGRID) [PMID 28298427]; GJB6 (IntAct/BioGRID) [PMID 28298427]; GOLGA8A (IntAct/BioGRID) [PMID 28298427]; GPRASP1 (HPRD) [PMID 15452121]; HLA-F (IntAct/BioGRID) [PMID 28298427]; KIAA0232 (BioGRID) [PMID 33961781]; MAP3K1 (IntAct/BioGRID) [PMID 28298427]; MAPRE1 (BioGRID) [PMID 35271311]; MSMO1 (IntAct/BioGRID) [PMID 28298427]; MYH7 (IntAct/BioGRID) [PMID 28298427]; NLE1 (IntAct/BioGRID) [PMID 28298427]; NPAS3 (IntAct/BioGRID) [PMID 28298427]; PPP1R15B (BioGRID) [PMID 33961781]; PRSS16 (IntAct/BioGRID) [PMID 28298427].
CHRM5 interacts with REEP5 (IntAct/BioGRID) [PMID 28298427]; RGS7 (BioGRID) [PMID 19182865]; RTN1 (IntAct/BioGRID) [PMID 28298427]; SLC2A6 (IntAct/BioGRID) [PMID 28298427]; SLC5A6 (IntAct/BioGRID) [PMID 28298427]; SLC6A8 (IntAct/BioGRID) [PMID 28298427]; SMAD6 (IntAct/BioGRID) [PMID 28298427]; SNCA (IntAct/BioGRID) [PMID 28298427]; SPNS1 (IntAct/BioGRID) [PMID 28298427]; STARD3NL (IntAct/BioGRID) [PMID 28298427]; TMEM160 (BioGRID) [PMID 33961781]; TMEM161A (IntAct/BioGRID) [PMID 28298427]; TRIM26 (BioGRID) [PMID 33961781]; USP33 (IntAct/BioGRID) [PMID 28298427].